PIP5K1A (phosphatidylinositol-4-phosphate 5-kinase type 1 alpha)
Homo sapiens, KEA3, GTEx.coexp library

Content: genes co-expressed with the kinase across GTEx samples

Co-expressed genes (300):
ACTL6A, ACTL8, ADNP, ADNP2, AHCTF1, AMMECR1L, ANHX, ANKLE2, ANKRD31, ANKRD61, ARFGEF1, ARID2, ASCC3, ASZ1, ATXN2L, AUNIP, BRCA2, BRIP1, BUB1, BUB1B, BUD23, C18orf54, C18orf63, C4orf46, CAPRIN1,
CCDC150, CCDC172, CCDC18, CCNB2, CCNB3, CCNT1, CCT2, CDC25A, CDC25C, CDC45, CDCA2, CDCA5, CDK12, CENPH, CENPL, CENPU, CEP76, CKS2, CMTR1, CNOT1, CNOT9, CPSF3, CSE1L, CSNK1G1, CTCFL,
DAZL, DBF4, DCAF1, DCAF13, DCAF4L1, DCAF4L2, DDX43, DESI2, DIAPH3, DIS3, DMC1, DMRT1, DMRTC2, DNAJC14, DNAJC2, DOT1L, DR1, DSN1, DYRK3, EID3, EME1, EP400P1, ESCO1, ESX1, EXOSC9,
EZH2, FAF2, FAM53A, FANCA, FANCD2, FANCI, FANCM, FBXO43, FBXO47, FIP1L1, FMR1NB, FRMD6, G2E3, GART, GEMIN4, GIGYF2, GLB1L, GMPS, GPATCH2, GTF2H1, GXYLT1, HAUS6, HDAC2, HEATR1, HMGXB4,
HORMAD1, HSF2BP, HSPA14, IFT56, IFT74, IGF2BP1, IGF2BP3, IHO1, ILF2, INCA1, INTS6, IPO4, IPO5, KATNA1, KDM1A, KDM2A, KDM5B, KHSRP, KIAA0586, KIF15, KIF18A, KIF24, KIF2C, KNL1, KNTC1,
KPNA2, KPNB1, LAMA1, LINC00452, LRRC41, LRRC42, MAGEA1, MAGEA3, MAGEA4, MAGEB1, MAGEB2, MAGEB6, MAGEC1, MAGEC2, MAJIN, MB21D2, MBD1, MCM8, MDC1, MED26, MEIOB, MEIOSIN, MEX3C, MIS18A, MLLT10,
MOCS3, MORC2, MRGBP, MSH5, MSL3B, MTPAP, NAA35, NAV2-AS5, NECTIN3, NEK2, NOC3L, NUDCD1, NUF2, NUP153, NUP155, NUP188, NUP58, NUP98, OTUD4, P3H1, PACRGL, PAGE1, PASD1, PBK, PDCD11,
PHF13, PHF8, PIWIL2, PKMYT1, PLEKHG4, PLK4, PMS1, POLH, POLR1B, POLR2A, POLR2D, PPP4R3C, PRAME, PRDM9, PRKDC, PROSER3, PRPF40A, PRPF8, PRR23A, PRR23B, PSMG1, RAD17, RAD51, RAD9B, RALGPS2,
RBBP6, RBM44, RBM46, RBMXL3, RFWD3, RNF139, RNF168, RNF17, RNF4, RPL26L1, RSPRY1, S1PR2, SBNO1, SCAF4, SCML1, SCML2, SEC22A, SEC23IP, SENP1, SEPTIN14, SETX, SGO2, SMC1B, SMC3, SMC4,
SMC6, SNAPC1, SNIP1, SPAG5, SPO11, SRRT, SSX3, ST7L, STAG3, STK31, STK4-DT, SUV39H2, SUZ12, SYCE2, SYCP1, SYCP3, TAF5, TAF7L, TASOR2, TBCCD1, TBP, TCF3, TDRD1, TDRD12, TDRG1,
TERB1, TEX10, TEX101, TEX12, TEX14, TEX19, TEX30, TFDP3, THUMPD3, TIPIN, TLK2, TMF1, TNPO1, TOP2A, TOPAZ1, TPP2, TPR, TRAM2, TRIM13, TRIM60, TRIP12, TRIP13, TRMT5, TRPC5OS, TRRAP,
TSPYL6, TTK, TUBB4B, TXNRD3, UBAP2L, UBR4, USP37, USP42, UTP18, WAPL, XPO5, XRCC6, ZBTB35, ZC3H14, ZFP91, ZMYM2, ZNF280C, ZNF473, ZNF541, ZNF560, ZNF567, ZNF574, ZNF578, ZNF829, ZWILCH
